microRNA set: GO0010332 response to gamma radiation
Species: Homo sapiens
Database: miEAA, miRWalk GO mature

microRNAs (106):
- hsa-miR-30a-5p
- hsa-miR-92a-3p
- hsa-miR-320a-3p
- hsa-miR-29a-3p
- hsa-miR-200b-3p
- hsa-miR-203a-3p
- hsa-miR-630
- hsa-miR-30d-5p
- hsa-miR-205-5p
- hsa-miR-125b-5p
- hsa-miR-193a-5p
- hsa-miR-15a-5p
- hsa-miR-103a-3p
- hsa-miR-7-5p
- hsa-miR-1245a
- hsa-miR-34b-3p
- hsa-miR-21-5p
- hsa-miR-324-5p
- hsa-miR-449c-5p
- hsa-miR-26a-5p
- hsa-miR-17-5p
- hsa-miR-769-5p
- hsa-miR-34a-5p
- hsa-miR-15b-5p
- hsa-miR-29b-3p
- hsa-miR-16-5p
- hsa-miR-145-5p
- hsa-miR-181b-5p
- hsa-miR-24-2-5p
- hsa-miR-200c-3p
- hsa-miR-26b-5p
- hsa-miR-429
- hsa-miR-27a-3p
- hsa-let-7f-5p
- hsa-miR-192-5p
- hsa-miR-454-3p
- hsa-miR-505-3p
- hsa-miR-335-5p
- hsa-miR-449a
- hsa-miR-143-3p
- hsa-miR-605-5p
- hsa-let-7c-5p
- hsa-miR-365a-3p
- hsa-miR-132-3p
- hsa-miR-612
- hsa-miR-193b-3p
- hsa-miR-98-5p
- hsa-miR-423-3p
- hsa-miR-331-3p
- hsa-miR-196b-5p
- hsa-miR-25-3p
- hsa-miR-135a-5p
- hsa-miR-18a-3p
- hsa-miR-136-5p
- hsa-let-7g-5p
- hsa-let-7c
- hsa-miR-214-3p
- hsa-miR-153-3p
- hsa-miR-296-5p
- hsa-miR-146a-5p
- hsa-miR-1-3p
- hsa-miR-29c-3p
- hsa-miR-485-5p
- hsa-let-7a-5p
- hsa-miR-124-3p
- hsa-miR-128-3p
- hsa-miR-380-5p
- hsa-miR-30c-5p
- hsa-let-7b-5p
- hsa-let-7i
- hsa-miR-18a-5p
- hsa-miR-34c-5p
- hsa-miR-378a-3p
- hsa-miR-96-5p
- hsa-miR-10b-5p
- hsa-miR-504-5p
- hsa-miR-92b-3p
- hsa-miR-451a
- hsa-miR-155-5p
- hsa-miR-222-3p
- hsa-miR-122-5p
- hsa-miR-181c-5p
- hsa-miR-204-5p
- hsa-miR-191-5p
- hsa-miR-1285-3p
- hsa-miR-195-5p
- hsa-miR-215-5p
- hsa-miR-20a-5p
- hsa-miR-302b-3p
- hsa-miR-199a-5p
- hsa-miR-148b-3p
- hsa-miR-24-3p
- hsa-miR-150-5p
- hsa-miR-182-5p
- hsa-miR-148a-3p
- hsa-miR-181a-5p
- hsa-miR-375-3p
- hsa-miR-744-5p
- hsa-miR-125a-5p
- hsa-miR-34b-5p
- hsa-miR-221-3p
- hsa-miR-608
- hsa-miR-320b
- hsa-miR-101-5p
- hsa-miR-181d-5p
- hsa-miR-423-5p
